Organism: Homo sapiens
Source: ChEA3 tissue library, muscle
Content: genes co-expressed with the factor in samples of this tissue

Co-expressed genes (300):
ZBTB8B, LRRC57, NPFFR1, CA5A, SLC35E3, KIR3DX1, ZNF793, SPN, NANOG, HINFP, CYP4F8, FAM221A, RP5-1000K24.2, ZNF506, RP11-111M22.2, LINC02898, ZNF382, TSLIG3C, TMEM192, MRPS17P1, ZKSCAN3, RP11-307A17.2, MCF2L2, CFAP221, ACBD7,
PPP5D1P, TSPAN10, KIF6, SSTR2, C2orf81, LRRC74B, SLFN12L, ZNF347, SLC27A5, NIBAN3, FAM227A, CCDC30, MTO1, RP11-47I22.4, SACK1F, HYKK, HTRA4, ZNF429, NWD1, OR7D2, DISP2, ZNF493, UGT1A1, SPP2, HELB,
ZNF431, GYG2P1, EYS, ZNF445, ZNF101, CDKL5, AC073065.3, ATP9B, LY9, SCART1, MACROD2, RASEF, ZNF26, RPAP2, ZNF527, CRYBB2P1, PLPP2, OLA1P3, CTCFL, NOPCHAP1, KLRD1, FAM228B, CAPS, ZNF665, FSIP2,
RP11-586D19.1, HCAR1, ADGRF1, CCDC125, HTN3, ORC4, MEIOC, SPATA6L, AC008072.1, C4orf36, ADAMTSL3, HERC2P8, RP11-10O17.1, C12orf76, GALR1, TCF23, HERC2P5, ZNF519, SHC4, RP11-169L17.3, PCDHA4, FRK, FRRS1L, SH2D3A, CYB5R5,
PARP15, WDPCP, LCLAT1, C4BPB, CYP3A5, SLC14A2, C15orf40, GSTO2, BORCS8, OPHN1, EFCAB3, KIAA1328, ZDHHC15, TCAF2, RP11-153I24.5, FGF13, ZNF891, RPS6KA5, KPNA5, MORN3, FAM241A, EPPIN, ITK, PLEKHD1, SFXN2,
PDE6A, ZNF670-ZNF695, ADH4, TOGARAM2, STK33, ASB3, CFAP97D1, GLIPR1L2, RP11-455G16.1, SLC6A20, TMEM212, ZNF200, WHAMMP3, ZSCAN30, AL023806.1, CHST12, KYNU, ZNF674, INTU, ZNF562, RP11-74M13.4, NCMAP, PEX26, ODF2L, DNAAF1,
IKZF3, INO80C, UNC80, RP11-153M7.3, RDH16, SCLY, SEC14L6, SULT1B1, MTRFR, TRMT9B, RP11-536C10.3, ZNF471, RILPL2, ZNF675, CEP43, CCDC122, TPH2, CATSPERG, GPALPP1, KIAA2012, CCR4, SLC19A4P, SLC9A4, DPY19L2P2, GNRHR2,
MOBP, HLA-DQA1, SPIB, IDO2, KCNV1, CFAP69, RP11-402K9.1, CTD-2554C21.2, TMEM236, LYPD5, ZNF8, CFAP54, HSD17B2, ASTN2, RP1-76C18.1, ZNF788P, MIPOL1, XRCC2, HTN1, C2orf92, RP11-124L9.2, CATSPER2, FTO, MGAT4C, WDR31,
METTL2B, ZC3H12D, ZNF716, SIGLEC10, MARVELD3, GFI1B, DDX25, GFOD2, METTL21A, LRRTM4, ALG11, XKR9, SLC26A8, BCAS4, TEX9, RP11-286N22.8, PAAF1, FAM47E, CTB-134H23.3, ANXA13, CDC20B, ANKRD36BP2, AKR1B15, SPEF2, SPIRE2,
SFT2D2, RP11-749H20.3, POU2AF1, CYB5R4, ZNF430, BLOC1S6, ZC3H11D, L2HGDH, SIGLEC8, CTC-281F24.3, NME7, STRC, HAMP, ZNF480, IYD, ARHGAP15, MYT1L, GLB1L3, RNF125, MORC4, AP002962.1, KLRK1, ZNF549, C12orf60, TBC1D8B,
OR7E94P, YWHAQP5, SAG, CLN5, MTCO1P25, NOS2P3, RBM28, ZNF383, SLC4A8, REDIC1, SYCP1, NLRP12, CRX, SLC28A2, ATXN3, MAB21L3, ACSM2A, NANOGP1, CHST6, GPR82, TMEM45A, ERVW-1, CYP27C1, WHAMMP2, CYP1A2,
PDE12, CYSLTR1, STARD8, CD226, SHPRH, POTEC, IGFL4, WTIP, CCDC198, ZNF70, DNAH7, SPINK9, SLC22A25, PXMP4, RP11-44F14.1, EFCAB6, PLA2G4D, PRDM7, GOLGA6L22, ZBTB8A, RNFT2, DRAXIN, COL28A1, SLC37A2, FBXO48

Transcription factor: ZNF713 (zinc finger protein 713)
